Organism: Mus musculus
Source: miEAA, miRPathDB GO Molecular function mature

microRNAs (4):
mmu-miR-1306-5p, mmu-miR-466b-5p, mmu-miR-466c-5p, mmu-miR-466o-5p

microRNA set: phosphoprotein binding
